microRNA set: GO0000502 proteasome complex
Species: Rattus norvegicus
Database: miEAA, miRWalk GO mature

microRNAs (1):
- rno-miR-21-5p
